GO term: neutrophil extracellular trap
Species: Macaca mulatta
Database: Gene Ontology annotations
Description: Extracellular microbicidal structure composed of nuclear chromatin, histones and granular antimicrobial proteins. Histones and several neutrophil granule proteins associated with the DNA framework damage entrapped microorganisms.
Identifier: GO:0140644
Parent terms: is a extracellular membraneless organelle
Aspect: cellular component
Evidence codes: IEA electronic annotation

Genes annotated directly (2):
- ELANE (elastase, neutrophil expressed): is active in, IEA
- MPO (myeloperoxidase): part of, IEA
